Organism: Homo sapiens
Source: Gene Ontology annotations
Aspect: biological process
Evidence codes: IEA electronic annotation

Genes annotated directly (1):
- CALHM6 (calcium homeostasis modulator family member 6): involved in, IEA

Further genes annotated to more specific terms (8):
CD160, CD226, CLNK, HLA-E, HLA-F, HLA-G, KIR2DL4, RAET1G

GO term: regulation of natural killer cell cytokine production
Any process that modulates the frequency, rate, or extent of natural killer cell cytokine production.
Identifier: GO:0002727
Synonyms: regulation of NK cell cytokine production
Parent terms: is a regulation of natural killer cell mediated immunity; is a regulation of cytokine production involved in immune response
Regulates: regulates natural killer cell cytokine production
Child terms with annotated genes: negative regulation of natural killer cell cytokine production (1); positive regulation of natural killer cell cytokine production (8)
